Transcription factor: NFIL3 (nuclear factor, interleukin 3 regulated)
Species: Homo sapiens
Database: ChEA3 tissue library, heart
Content: genes co-expressed with the factor in samples of this tissue

Co-expressed genes (300):
ITPRIP HSPA6 CSRNP1 SLC25A25 SOCS3 STX11 NFATC1 HSPA1B ZFP36 HSPA1A BCL6 TRIM47 RNF19B BCL3 C11orf96 BATF3 RIOX2 ADAMTS4 MOB2 RNF122 RUBCN PPP1R15A BAG3 ETS2 SERTAD1
CH25H FUNDC2 THBD GPR4 DNAJB1 RSAD2 DAPK3 MAFF ALOX5AP SBNO2 GMEB2 ZNF584 WRNIP1 KXD1 CH507-42P11.8 SLC19A2 RGS2 ZDHHC18 CSK BHLHE40 ATF3 DUSP8 HCLS1 CCL8 CACTIN
MCL1 NPTXR SELE CEBPD NR4A3 ZNF639 ZNF513 SNW1 KLF6 AREG BLOC1S1 DTX1 CEBPB FFAR3 PRKCD PTPN6 NACAD ZNF350 IL6R DYNC2I1 SLC9A6 RGL4 ZNF177 NAB2 SYK
SCHIP1 GCH1 DHX38 CNPPD1 SMAD7 IDH3B FPR2 SLC43A3 AFTPH CCHCR1 FOSL2 TMUB1 OSM PTPRN2 TRIB1 TAGAP KBTBD6 SLC25A38 RRAD EGR2 HOMER2 TTLL11 BIRC3 IL3RA ABHD1
PHC2 CIAO1 ADAMTS7P3 C7orf25 CCDC82 CYTH1 HERC2P9 ABRA SORCS2 SLAMF6 FAM227B PIGA IRF7 GPR88 TMEM218 GP1BA SLC10A6 SLC25A28 EGR1 FAIM2 AGPAT3 NFKBID STPG1 ESPNL RSKR
SLC11A2 QTRT2 SPAG16 KRT8P50 TESK2 MCHR1 RP11-482L11.1 BSN RP5-934G17.6 ZNF239 HSPA8P5 WDR87 DRC1 AC018442.1 RP11-359P18.7 OR2T3 OR5M7P RP11-146F11.3 CALHM4 FKBP1C MARK2P17 CYP4F22 SYCN DNAJA4 ELMOD1
RP11-209D20.2 DBX1 SLC25A1P1 MUCL1 FAM186B HDGFL1 FAM170A VN1R64P KRT8P34 OR2T34 OR10G9 GOLM2P1 AC009120.8 FEN1P1 GPR32 KRT8P21 RP11-510M2.4 KRT83 NMUR2 KRT8P13 RP11-578F21.4 GLRA4 KRT8P37 KRT8P42 OSGIN1
OPRK1 RPL23AP75 TRPV3 IRX3 COL6A5 PACC1 MIA2 TRPM8 CXCL2 BANK1 AMER2 MED19 RP11-334L9.1 RP4-673D20.3 WNT4 RP11-713H12.2 KLF4 PIM3 SPATA33 PPP1R1B RGSL1 MRPS5 SH2D4B JMJD6 KLF10
PITPNC1 CUX2 RTN4RL2 KEAP1 LYRM1 NWD1 RBP5 DNALI1 NOL3 SLC7A4 EDNRB SLC6A20 HTN1 HSPH1 PPP1R13B ADAMTS17 RPH3AL PCDHB4 HSP90AA1 HOXA11 CFI CHRNB2 TLCD3B DPY19L2P3 ZNF596
JUNB DGKD NIF3L1 NDRG1 GADD45G CYP27C1 LRRC8C SEC14L4 DHRS2 UBC RPSAP52 MLLT3 TTLL10 CSF3 ARC SNX20 CDC42EP4 ZNF112 TBC1D1 SLC14A2 F2 EFNA1 XIRP1 NCR3LG1 CAT
CREBZF UBE2B C5AR1 FOXD1 SLC35D4 CTNNA2 SLC13A3 CHCHD4 OTUD1 CIZ1 PHF1 MRPL32 DNAJB9 GTPBP1 RAB20 HLA-E TMEM70 VSIG2 RND1 NR4A1 OSBP2 EVC2 SLC35E2A ZNF414 TNFRSF6B
PPP2CB LBX2 ELFN1 PNRC1 MYBL1 SAP25 FES KAT7 PABPC5 TSPYL2 STK31 STOM SELENOK CD55 APBA1 DIP2A CCL2 LRAT WDFY4 PCBD1 CEP128 TRAPPC4 RIC3 PITPNM2 IRF1
